brain segmentation
Mus musculus, Gene Ontology annotations

Division of the brain into a series of semi-repetitive parts or segments.

Identifier: GO:0035284
Parent terms: is a segmentation; part of brain development; part of central nervous system segmentation
Aspect: biological process
Evidence codes: IMP mutant phenotype

Genes annotated directly (3):
- Egr2 (early growth response 2): acts upstream of or within, IMP PMID:7903221
- Hoxa2 (homeobox A2): acts upstream of or within, IMP PMID:9367425
- Mafb (MAF bZIP transcription factor B): acts upstream of or within, IMP PMID:7925021
